REST (RE1 silencing transcription factor)
Homo sapiens, RegNetwork

Targets (1511):
ABCA15P, ABCB4, ABCB6, ABCC3, ABCC8, ABCD1, ABLIM2, ABTB2, ACAD8, ACAN, ACAP1, ACD, ACSL6, ACSM3, ACTA1, ACTL6B, ACVR1C, ADAMTS4, ADARB1, ADAT2, ADCY1, ADCYAP1, ADGRG3, ADH6, ADIPOR1,
AGPAT5, AGT, AHI1, AHI1-DT, AJUBA, AKAIN1, AKR1C1, AKT2, ALG1, ALG2, ALK, ALKBH6, AMER3, ANG, ANK1, ANKHD1, ANKHD1-EIF4EBP3, ANKRD13B, ANKRD20A1, ANKRD20A2P, ANKRD20A3P, ANKRD20A4P, ANKRD29, ANKRD30BL, ANKRD34C,
ANKRD34C-AS1, ANKRD6, ANKS1B, ANKZF1, ANXA5, AOC3, AP1S2, AP3B2, APBB1, APBB3, APC2, APLN, APOH, AR, ARID3B, ARIH1, ARR3, ARRB1, ARVCF, ASB13, ASCL1, ASIC1, ASPHD1, ASPSCR1, ATCAY,
ATF4, ATP6V1B2, ATXN7L2, AVP, B4GALNT4, B4GAT1, B9D1, BACE1-AS, BAD, BARHL1, BATF2, BBC3, BBIP1, BBS7, BCAR1, BCL2A1, BCR, BDNF, BEX1, BEX2, BICDL1, BIN1, BMF, BMP6, BMS1,
BPIFA3, BRCA1, BRINP1, BRMS1, BRSK2, BSN, BSN-DT, BSX, BUB3, C12orf57, C17orf100, C17orf67, C19orf73, C1orf122, C1orf50, C1orf56, C2, C3, C9orf163, CA10, CA4, CA5A, CABLES1, CABP1, CABP7,
CACNA1B, CACNA1D, CACNA1G-AS1, CACNA1H, CACNA2D2, CACNG2, CACNG3, CACNG4, CADM3, CADM3-AS1, CADPS, CALB1, CALM1, CAPN1, CAPN3, CARD8, CARMIL3, CARMN, CARTPT, CASKIN2, CASP14, CAST, CATSPERQ, CBLN4, CCDC107,
CCDC116, CCDC177, CCDC59, CCDC78, CCDC97, CCER2, CCK, CCL14, CCL17, CCND3, CCNP, CCNT1, CCR7, CD320, CD59, CD7, CDH23, CDHR5, CDK11A, CDK11B, CDK5R1, CDK5R2, CDKN2B, CEACAM5, CELF1,
CELF2, CELF3, CELF4, CELF6, CELSR3, CEMIP, CEND1, CENPB, CEP15, CEP350, CERS4, CES3, CFAP65, CFP, CHAT, CHGA, CHGB, CHKA, CHMP2A, CHPF, CHRM4, CHRNB1, CHRNB2, CHRND, CHRNG,
CHST8, CHTF18, CIDEB, CIMAP2, CITED2, CKM, CKMT1A, CKMT1B, CLDN19, CLDN4, CLEC10A, CLK2, CLTB, CLU, CLVS1, CMA1, CMAS, CMTM8, CNBP, CNFN, CNGA3, CNMD, CNNM2, CNOT6L, CNRIP1,
CNTN1, CNTNAP1, CNTNAP2, CNTNAP5, COL11A2, COL4A6, COL5A2, COL5A3, COL8A2, COMT, COQ8B, CPEB3, CPLX1, CPLX2, CPLX3, CPN2, CPNE4, CPNE6, CPNE9, CRCT1, CREB3L1, CRELD2, CRH, CRIP2, CRKL,
CRMP1, CRTAC1, CRYGB, CSPG5, CST3, CSTF2T, CTF1, CTNNA2, CTXN2, CUL5, CUL9, CUZD1, CYB5R4, CYP27C1, CYP2S1, CZIB, D2HGDH, DAD1, DAPK3, DAXX, DCST1-AS1, DDI1, DDIT4, DDX25, DDX39B,
DDX51, DGAT1, DGCR2, DGCR5, DGCR6, DGCR8, DHX57, DIRAS1, DISP2, DISP3, DKFZP434A062, DLGAP3, DLK1, DLL3, DLX2, DMPK, DNAH1, DNAJB11, DNAJC11, DNAJC4, DNAJC6, DNASE1L2, DNER, DNMT3A, DPEP1,
DPH2, DPP10, DPYSL4, DRD2, DRD3, DSCAM, DSCC1, DUSP13B, DUT, DVL3, DYNLL1, DYRK1A, DYRK1B, E2F4, EBF3, EBI3, ECD, ECSIT, EDN1, EEF1G, EEF2, EEIG1, EFNA1, EGR1, EID2,
EID2B, EIF2B4, EIF4E2, EIF4EBP3, EIF4H, EIF6, ELAVL2, ELAVL3, ELF2, ELF5, ELL, ELMO3, ELMOD3, ELOVL2, EML1, EML2, EML3, ENOX1, EPAS1, EPC2, EPHA10, EPN1, EPX, ERCC1, ERH,
ERVK13-1, ESPN, ETFB, ETV4, EVX1, EVX2, EWSR1, EXOC3L1, EXOC8, EXOSC3, FABP3, FAM181A-AS1, FAM234B, FAM237A, FAM24A, FAM47E, FAM78A, FAM78B, FAM95A, FAXC, FBL, FBLL1, FBXL15, FBXL16, FBXL6,
FBXO33, FBXW5, FERD3L, FES, FGF1, FGF12, FGF13, FGF14, FGF18, FGL1, FH, FIBCD1, FITM1, FLJ42351, FOXB1, FOXD2, FOXD2-AS1, FOXF1, FOXQ1, FSD2, FSHB, FSTL5, FUT3, FUT5, FUT6,
FXYD1, G6PC1, GABARAPL2, GABBR1, GABBR2, GABRA1, GABRB3, GABRD, GABRG2, GAD1, GAD2, GALNT14, GATAD1, GATAD2A, GCM2, GCNT2, GDAP1, GDAP1L1, GFI1B, GHSR, GIPC1, GIT1, GJA10, GJC2, GJD2,
GK, GLIDR, GLRA1, GLRA2, GLRA3, GLS2, GM2A, GNA15, GNAO1, GNAO1-AS1, GNAS, GOLGA2, GOLGA7B, GP1BB, GPCPD1, GPIHBP1, GPR108, GPR135, GPR153, GPR157, GPR158, GPR158-AS1, GPR18, GPR180, GPR183,
GPR26, GPR35, GPR6, GPR78, GPRC5B, GPRC5C, GPRIN1, GPS2, GPX2, GRAMD1A, GRIA2, GRIK2, GRIN1, GRIN2A, GRM1, GRM2, GRM4, GRWD1, GS1-24F4.2, GSX1, GTPBP3, GUCY2EP, H1-1, H1-3, H1-6,
H2AC11, H2AC12, H2AC17, H2AC25, H2AC4, H2AC6, H2BC10, H2BC11, H2BC12, H2BC17, H2BC5, H2BC6, H2BC8, H3C1, H3C12, H3C2, H3C3, H3C6, H3C7, H4C16, H4C4, HABP4, HAMP, HAND2, HAND2-AS1,
HBA1, HBA2, HCFC1, HCN3, HDAC3, HDAC6, HDAC9, HDIP1, HEBP2, HEPACAM, HES1, HES2, HES3, HEXD, HHATL, HHIP-AS1, HIC1, HIRA, HLCS, HLF, HNMT, HNRNPA3, HNRNPUL1, HOXA2, HOXA6,
HOXC10, HOXC13, HPCA, HPN, HPS4, HRH3, HS3ST2, HSD17B7, HSD17B7P2, HSH2D, HSP90AA1, HSPA1A, HSPA1B, HSPA1L, HSPA6, HSPA7, HTR1A, HTR1B, HTR5A, HTR5A-AS1, HTR7, HTT, HYAL1, HYAL3, ICMT,
IER5L, IFNK, IGSF1, IGSF10, IKBKG, IKZF3, IL10RB, IL10RB-DT, IL16, IL17D, IL1RN, IL9, IMP3, INA, INHBC, INSM2, INSYN1, IP6K3, IPO13, IQSEC2, IQSEC3, IRF2BPL, IRF9, ISLR, ISM2,
ITGA5, ITIH1, ITIH2, ITPR1, JAGN1, JAK1, JDP2, JKAMP, JMJD8, KANSL1-AS1, KAT14, KCNA3, KCNB1, KCNC1, KCNC2, KCNC3, KCNH4, KCNH6, KCNH7, KCNIP2, KCNJ11, KCNK12, KCNK3, KCNK4, KCNMA1,
KCNN2, KCNN4, KCNQ2, KCNQ3, KCNS2, KCTD19, KCTD8, KDM6B, KIAA0930, KIAA1217, KIF18B, KIFC2, KIRREL3-AS2, KLHDC7B, KLHL20, KLHL35, KLHL42, KLK10, KREMEN2, KRT17, KRT33A, KRT86, KRTAP4-1, KRTAP9-1, L1CAM,
L3HYPDH, LAMA3, LAMB3, LBH, LBX1, LCE1A, LCE1B, LCE2D, LCE5A, LCMT2, LDB1, LEAP2, LENEP, LFNG, LGALS13, LGALS16, LGI3, LGI4, LGR5, LHFPL4, LHFPL5, LHX3, LIN28A, LIN28B-AS1, LINC00485,
LINC00489, LINC00620, LINC00629, LINC00662, LINC01061, LINC01107, LINC01124, LINC02145, LIPA, LIPC, LNCOC1, LOC100128770, LOC100129083, LOC100129935, LOC100131635, LOC100240734, LOC100507547, LOC283856, LOC339874, LOC730101, LPAR5, LRGUK, LRIT2, LRP11, LRRC14B,
LRRC24, LRRC61, LRRC74BNL, LRRC8B, LSS, LST1, LUC7L2, LYZ, MAB21L1, MAD2L1, MAD2L1BP, MADD, MAFA, MAFG, MAGEA9, MAGI2-AS3, MAL, MAN1A1, MAN2A2, MAN2C1, MANEAL, MAP3K10, MAP3K9, MAP7, MAPK11,
MAPK8IP1, MAPK8IP2, MAPKAPK3, MAPT, MAPT-IT1, MARCHF1, MARCHF11, MARCHF4, MAST1, MATCAP1, MATN4, MBOAT2, MC1R, MCM3AP-AS1, MDC1, MDH2, MED15, MED25, MED29, MEFV, MEIG1, MEIS2, METTL5, MFSD12, MGAT5B,
MGLL, MIR106B, MIR1179, MIR1224, MIR124-2, MIR124-2HG, MIR124-3, MIR1253, MIR125A, MIR128-2, MIR1292, MIR1306, MIR132, MIR133B, MIR143, MIR145, MIR184, MIR202, MIR208B, MIR212, MIR218-2, MIR219A2, MIR219B, MIR25, MIR3065,
MIR30C1, MIR3124, MIR3143, MIR3180-1, MIR3180-2, MIR3180-3, MIR3180-4, MIR3191, MIR3618, MIR378D2, MIR4444-1, MIR4508, MIR4520-2, MIR4647, MIR4665, MIR4667, MIR4687, MIR4688, MIR4722, MIR4770, MIR4781, MIR4999, MIR499B, MIR5001, MIR5580,
MIR5696, MIR631, MIR7-3, MIR7-3HG, MIR762, MIR9-3, MIR93, MIR939, MIR99AHG, MIR99B, MIRLET7E, MKLN1, MLH1, MMP23A, MMP23B, MMP24, MOGAT2, MORN2, MOSMO, MPPED1, MPPED2, MROH2B, MRPL40, MRPL57, MRPS18B,
MRPS26, MRS2, MSANTD1, MSC, MSMO1, MST1, MST1P2, MT1DP, MT4, MTCL3, MTG2, MTHFR, MTMR4, MTRNR2L1, MTRNR2L2, MTRNR2L8, MTTP, MUC12, MUL1, MVD, MX2, MYD88, MYH7, MYL10, MYMK,
MYO15A, MYO1A, MYO1D, MYRIP, MYT1, MZF1-AS1, NAA80, NABP2, NADK2, NALF1, NALF2, NANOGNB, NANOS1, NANS, NAPSA, NAT14, NAV1, NBEA, NCAPH2, NCDN, NDEL1, NDRG2, NDUFAF5, NECAB1, NEFH,
NEFM, NEK6, NENF, NES, NEUROD1, NEUROD4, NFIL3, NFKB2, NFKBIL1, NGF, NIM1K, NLGN3, NMBR, NMD3, NMNAT2, NMS, NNT, NOB1, NOC4L, NOL4, NOL4L-DT, NOP53, NOP56, NOTCH2, NOTUM,
NPAS4, NPC1, NPDC1, NPIPA1, NPM2, NPPB, NPRL2, NPTX2, NR3C2, NRDC, NRG1, NRIP1, NRP1, NRSN1, NRXN1, NRXN3, NSG2, NTF3, NTM, NTNG1, NTRK1, NTSR2, NUBPL, NUDT15, NUP188,
NXPH1, NXPH3, NXPH4, NYAP2, OAF, OAS3, OGDHL, OGFOD3, OLFM2, OLFM3, OMG, ONECUT1, OPN1SW, OPRM1, OPTN, OR10A4, OR1E1, OR1E2, OR1I1, OR4D2, OR6B2, ORM1, ORM2, OSR1, OSTM1,
OTOA, P2RX5, P2RX5-TAX1BP3, P2RX6, P3H3, P4HTM, PACRG, PAF1, PAGR1, PAPSS2, PAQR4, PARD6A, PARD6B, PARTICL, PAX5, PAXBP1-AS1, PCCB, PCDH17, PCDH8, PCDHA6, PCDHGA12, PCDHGA3, PCDHGB1, PCDHGB2, PCDHGB3,
PCDHGB5, PCDHGB6, PCDHGB7, PCDHGB8P, PCIF1, PCSK1, PCSK1N, PCSK2, PCSK9, PDCD6IP, PDE10A, PDE11A, PDE1B, PDE1C, PDE2A, PDE4C, PDE4D, PDGFB, PDGFRB, PDXP, PDZD2, PEBP1, PEDS1, PEDS1-UBE2V1, PENK,
PET117, PEX5L, PGAP6, PGBD1, PGF, PHLDB3, PHYHIPL, PI4KB, PIBF1, PIGZ, PIK3CG, PILRB, PLBD2, PLCH2, PLEKHG2, PMAIP1, PMEL, PMS2P1, PNMA2, POLR3E, POLR3K, POU2F1, POU3F2, POU4F2, PPA1,
PPARGC1A, PPFIA3, PPIL6, PPIP5K1, PPM1N, PPP1R14B, PPP1R15B, PPP1R9B, PPP2R5D, PPP4R1L, PRAME-AS, PRCD, PRDX1, PRG3, PRKAR2B, PRKN, PRLH, PRLHR, PRM1, PRMT1, PRMT8, PRODH2, PRR3, PRRT1, PRRT2,
PRRT3-AS1, PRSS22, PRSS8, PRUNE1, PRUNE2, PRXL2B, PSD, PSD2, PSMA1, PSMA3-AS1, PSMC4, PSME1, PSMG4, PTEN, PTGIR, PTGS1, PTHLH, PTK2B, PTPRC, PTPRG-AS1, PTPRH, PTPRN, PTPRN2, PTS, PUS3,
PVR, PWP2, PYGB, QKI, QSOX2, QTRT1, RAB11B-AS1, RAB11FIP1, RAB1B, RAB20, RAB34, RAB37, RAB39A, RAB3C, RAB41, RAMP2, RAP1GAP, RAPGEFL1, RARG, RASAL2-AS1, RASAL3, RASL11A, RASSF10, RASSF5, RASSF7,
RAVER1, RAX, RBM45, RBP5, RCOR1, RCVRN, RDH13, RDH8, RDX, RELL2, RESP18, REST, RETREG2, REX1BD, RGL3, RGS17, RGS20, RGS7, RGS7BP, RHBDL3, RIC1, RIIAD1, RIMBP3, RIMBP3B, RIMBP3C,
RIMKLA, RIN1, RIN3, RIPPLY2, RMRP, RNASE1, RNASE4, RND2, RNF10, RNF126, RNF128, RNF213, RNF216-IT1, RNF222, RNF31, RNF41, ROCK1P1, ROGDI, RPH3A, RPL19, RPL21, RPL21P28, RPL28, RPL32, RPL7,
RPRML, RPS16, RPS29, RPS6KA6, RPUSD2, RRM2, RSL1D1, RSU1, RTBDN, RTEL1, RTEL1-TNFRSF6B, RTN2, RTN4R, RTP5, RUNDC3A, RUNX2, RUSC1, RXFP3, SACK1D, SAMTOR, SATB2, SCAF4, SCAMP5, SCG2, SCG3,
SCGB1B2P, SCGB2B2, SCGN, SCHIP1, SCML2, SCN2A, SCN3B, SCRT1, SCRT2, SCT, SDF2L1, SEBOX, SEC14L5, SEC16A, SEC23A, SEC61B, SEMA5B, SEMA7A, SEPHS1, SERPINA10, SERPINF2, SEZ6, SEZ6L, SEZ6L2, SF1,
SFSWAP, SFT2D3, SFTA3, SGK1, SH2B2, SH2D1A, SH2D3C, SH3BGRL3, SHC3, SHC4, SHD, SHISA7, SHOX2, SIDT1, SIGLEC10, SIN3B, SIX1, SKA3, SKAP1, SKIC3, SKOR1, SLC12A5, SLC15A4, SLC17A6, SLC18A3,
SLC23A3, SLC25A13, SLC2A1, SLC30A1, SLC35F4, SLC35G2, SLC36A4, SLC37A2, SLC38A12, SLC39A3, SLC39A5, SLC39A9, SLC52A2, SLC5A1, SLC5A6, SLC5A9, SLC68A1, SLC6A5, SLC7A14, SLC7A7, SLC8A2, SLCO4A1, SLF2, SLITRK1, SLITRK5,
SMIM17, SMPD2, SMPD3, SNAI3-AS1, SNAP25, SNAP25-AS1, SNHG17, SNORA27, SNORA30, SNORA51, SNORA71D, SNORD102, SNORD110, SNORD12, SNORD12B, SNORD12C, SNORD37, SNORD56, SNORD57, SNORD84, SNORD86, SNORD88B, SNTB2, SNTG1, SNX16,
SNX17, SOAT2, SOCS3, SOD2, SORBS3, SOX11, SPACA6, SPEF1, SPINT3, SPIRE2, SPR, SPRED3, SPTBN4, SQSTM1, SRA1, SRD5A3, SRP68, SRRD, SRRM3, SRRM4, SRXN1, SSC5D, SSH2, SSMEM1, SSR4P1,
SST, SSTR5-AS1, ST8SIA3, STAC3, STAG1, STAT1, STAT5A, STIM1, STMN2, STMN3, STPG3-AS1, STT3B, STX10, STX16, STX16-NPEPL1, STXBP5L, SUDS3, SUPT5H, SVOP, SVOPL, SWI5, SWSAP1, SYCP2L, SYN1, SYNDIG1L,
SYNE1, SYNJ1, SYP, SYT13, SYT14, SYT4, SYT5, SYT6, TAAR5, TAC1, TAC3, TAGLN2, TANGO2, TAOK3, TAP1, TAPBP, TAS1R3, TAX1BP3, TBC1D31, TBCCD1, TBX2, TBX21, TBX5, TBX6, TCEANC2,
TCF12, TCTN1, TECTA, TEDC2, TESC, TESK1, TFR2, TGIF1, TH, THAP7, THAP7-AS1, THYN1, TIGD1, TIGD3, TIMM17B, TIMM50, TKT, TLX1, TM4SF1, TMCC1, TMEM121B, TMEM131, TMEM145, TMEM14B, TMEM151A,
TMEM151B, TMEM170B, TMEM175, TMEM178B, TMEM179, TMEM179B, TMEM181, TMEM187, TMEM196, TMEM198, TMEM200A, TMEM205, TMEM209, TMEM216, TMEM229A, TMEM253, TMEM37, TMEM8B, TMT1B, TMTC1, TNFAIP2, TNFRSF12A, TNFRSF14, TNFRSF17, TNFRSF6B,
TNKS, TNR, TNS2, TOB1-AS1, TOLLIP, TOR3A, TP63, TPH2, TPI1P2, TPP1, TPRG1L, TRA2B, TRADD, TRAF1, TRAK2, TREM2, TRHDE-AS1, TRIB1, TRIM27, TRIM35, TRIM50, TRIM62, TRIM67, TRIM73, TRIM9,
TRIO, TRIQK, TRMU, TRPC7, TRPM8, TRPT1, TSC22D1, TSEN54, TSN, TSPOAP1-AS1, TTC22, TTC39B, TTC41P, TTC9B, TTLL11, TTPAL, TTYH2, TUBB2A, TUBB3, TUBGCP2, TXNDC17, TXNRD2, UBA1, UBAC1, UBE2L3,
UBE2M, UBE2Q1, UBQLN4, UBR3, UBXN7, UCN, UMODL1, UNC13A, UNC13D, UNC5A, UNC80, UQCC5, UROD, USE1, USH1G, USP27X-DT, USP46, UTP18, VEGFB, VGF, VIL1, VIP, VPS13D, VPS9D1, VSIG10L,
VSTM2L, VSX1, VTI1A, VTN, VTRNA1-2, VTRNA1-3, VWC2L, WBP1, WDR20, WDR45B, WDR74, WHRN, WNK1, XKR4, XKR7, XTBD1, YIF1A, ZBTB4, ZBTB48, ZC3H14, ZC3H18, ZC3H7A, ZC3H7B, ZCCHC14, ZCCHC7,
ZDHHC22, ZDHHC6, ZDHHC8BP, ZFAS1, ZFP36, ZFX, ZFX-AS1, ZFYVE19, ZG16B, ZIC2, ZIC4, ZNF181, ZNF197, ZNF23, ZNF276, ZNF292, ZNF326, ZNF335, ZNF365, ZNF367, ZNF385A, ZNF385C, ZNF546, ZNF579, ZNF652,
ZNF671, ZNF697, ZNF74, ZNFX1, ZNHIT3, ZP3, ZPR1, ZRANB3, ZSCAN25, ZSCAN4, ZSWIM1
